transmembrane protein transporter activity
Saccharomyces cerevisiae S288C, Gene Ontology annotations

Enables the transfer of a protein from one side of a membrane to the other.

Identifier: GO:0008320
Synonyms: protein transmembrane transporter activity
Parent terms: is a macromolecule transmembrane transporter activity; is a protein transporter activity
Child terms with annotated genes: protein-transporting ATPase activity (4)
Aspect: molecular function
Evidence codes: EXP inferred from experiment; IBA biological aspect of ancestor; IDA direct assay; IEA electronic annotation; IMP mutant phenotype; ISS sequence or structural similarity; NAS non-traceable author statement

Genes annotated directly (35):
- ACL4 (Acl4p): contributes to, IBA
- BCS1 (bifunctional AAA family ATPase chaperone/translocase BCS1): enables, IMP PMID:22017868
- GET1 (GET complex subunit GET1): enables, IDA (part of establishment of protein localization to endoplasmic reticulum membrane; occurs in endoplasmic reticulum membrane) PMID:36640319
- GET2 (GET complex subunit GET2): enables, IDA (part of establishment of protein localization to endoplasmic reticulum membrane; occurs in endoplasmic reticulum membrane) PMID:36640319
- PEX10 (ubiquitin-protein ligase peroxin 10): enables, IDA (has input PEX5; part of protein import into peroxisome matrix, receptor recycling) PMID:35768507
- PEX12 (ubiquitin-protein ligase peroxin 12): enables, IDA (has input PEX5; part of protein import into peroxisome matrix, receptor recycling) PMID:35768507
- PEX13 (peroxin PEX13): enables, IDA (has input PEX5) PMID:20154681
- PEX14 (Pex14p): enables, IDA PMID:20154681
- PEX17 (Pex17p): contributes to, IDA (part of protein import into peroxisome matrix, translocation; has input PEX5; directly positively regulates protein carrier activity) PMID:20154681
- PEX2 (ubiquitin-protein ligase peroxin 2): enables, IDA (has input PEX5; part of protein import into peroxisome matrix, receptor recycling) PMID:35768507
- SAM50 (SAM complex subunit SAM50): enables, IDA PMID:14685243
- SBH1 (Arf family guanine nucleotide exchange factor SBH1): contributes to, IDA PMID:7758110 | enables, IDA (has input MF(ALPHA)1) PMID:9252322
- SEC61 (translocon subunit SEC61): enables, IMP PMID:1550957; IDA PMID:9252322; IBA
- SEC62 (Sec63 complex subunit SEC62): enables, IDA (has input MF(ALPHA)1) PMID:9252322; IBA
- SEC63 (protein-transporting protein SEC63): enables, IMP PMID:15671059; IDA (has input MF(ALPHA)1) PMID:9252322
- SEC66 (Sec63 complex subunit SEC66): contributes to, IDA PMID:9252322
- SEC72 (Sec63 complex subunit SEC72): enables, IDA (has input MF(ALPHA)1) PMID:9252322
- SSH1 (Ssh1p): enables, IBA
- SSS1 (translocon subunit SSS1): contributes to, IDA PMID:7758110 | enables, IDA (has input MF(ALPHA)1) PMID:9252322; IEA; IBA
- TIM12 (Tim12p): contributes to, IDA PMID:9430585; IMP PMID:9430585; IDA PMID:9495346; IMP PMID:9495346
- TIM17 (protein transporter TIM17): contributes to, IMP PMID:11344168; IMP PMID:15618217; IBA | enables, EXP PMID:37344598; IEA
- TIM18 (Tim18p): contributes to, IDA PMID:12637749; IBA
- TIM22 (translocation channel protein TIM22): enables, IDA PMID:11864609; IBA
- TIM23 (protein transporter TIM23): enables, IDA PMID:11713477; IEA; IBA
- TIM50 (protein translocase subunit TIM50): contributes to, IMP PMID:16763150
- TIM54 (Tim22-complex subunit TIM54): contributes to, IDA PMID:12637749
- TOM20 (TOM complex receptor protein TOM20): contributes to, IMP PMID:8132642
- TOM22 (Tom22p): contributes to, IMP PMID:10519552; IBA
- TOM40 (TOM complex pore protein TOM40): enables, IDA PMID:9774109; IEA; IBA
- TOM5 (Tom5p): contributes to, IMP PMID:9217162; IBA
- TOM6 (Tom6p): contributes to, IDA PMID:7565772
- TOM7 (Tom7p): contributes to, IMP PMID:8641278
- TOM70 (protein channel TOM70): contributes to, IMP PMID:2177474; IBA
- TOM71 (protein channel TOM71): contributes to, IBA | enables, ISS PMID:8663394
- WSC4 (Wsc4p): enables, IMP PMID:10196219

Complexes and other annotated entities (1):
- TIM23 mitochondrial inner membrane pre-sequence translocase complex, motor variant: enables, NAS PMID:16107694

Further genes annotated to more specific terms (2):
- HSP104 (chaperone ATPase HSP104)
- KAR2 (Hsp70 family ATPase KAR2)
